Organism: Homo sapiens
Source: Harmonizome
Statements describing functions of genes distilled from biomedical publications

pgas: GNAS, KRAS
gkap: DLG1, DLGAP1, PRKG1
pcscs: ABCC1, NOTCH1
sy5y: IFNG, OPRM1
t414: FGFR3, NSD2
pharmakokinetics: ABCB1, CYP3A4, CYP3A5
pp150: CCNA2, RAB6A
polysomal: ARL4A, PTEN
trimethyllysine: EED, H3-4, PHF1, TMLHE
p2p73: EZH2, STAT2, TP73
tlk: ASF1A, ASF1B, CHEK1, NBN, TLK1, TLK2
e2e3: ANK1, APOE, CYP2E1, SPTA1, UBE2C, UBE2G2
classii: BTNL2, LGALS9
nephrosis: CCL13, LAMB2, LGALSL, NDST1, TNFSF10
basalioma: S100A7, S100A9
dyshormonogenesis: SLC26A4, TG, TPO
ee32: TMEM185A, TMEM185B
pyridoxine: AGXT, ALDH7A1, COMT, CTH, PDXK, PNPO
  A hydroxymethylpyridine with hydroxymethyl groups at positions 4 and 5, a hydroxy group at position 3 and a methyl group at position 2. (Chemical Entities of Biological Interest Ontology, CHEBI_16709)
s807811: CCNC, CDK3, RB1
encapsulated: BRAF, DEFA1, DEFA3, LGALS3, PRG4, SEPTIN7
homooligomeric: ELOVL4, S100A8, S100A9
p0042: IL2, OXT
mcao: HMOX1, IL5, NFAT5
muci: CTNNB1, MUC1
p00004: ACVR1, ATM, CDKN2A, IFNG, NRAS, TERC
c21: AKR1D1, GAPDHS
pco2: AQP1, CA2
churg: HLA-DRB1, TRB
pseudoachondroplasia: COL9A3, COMP, MATN1
  An osteochondrodysplasia that has_material_basis_in mutations in the COMP gene which results_in short limb dwarfism. (Human Disease Ontology, DOID_0080047)
s396: MEF2C, PDPK1

Collection: GeneRIF Biological Term Annotations
